# Regulatory T cell - Respiratory System

Organism: Homo sapiens
Source: Enrichr library HuBMAP ASCTplusB augmented 2022
Set type: marker genes of a cell type
Resource: https://hubmapconsortium.github.io/ccf-asct-reporter/

Genes (105):
ARHGAP9 BTLA C1QA C1QB CCL3 CCL4 CCR2 CCR5 CD2 CD247 CD28 CD300A CD3D CD3E CD40LG CD48 CD5 CD52 CD53 CD69 CD7 CD74 CD79B CD8B CLECL1
CTLA4 CXCR3 CXCR4 CXorf65 CYTIP DOK2 FANK1 FASLG FCGR2B FCGR3A FGR FOXP3 GIMAP4 GIMAP5 GIMAP6 GIMAP7 GPR171 GRAMD1C GRAP GZMA GZMB GZMH GZMK ICOS IFNG
IKZF1 IL10RA IL2RA IL2RB IL2RG IRAG2 IRF4 ITGAL ITK JAML KANSL1L KLRB1 LCP2 MS4A1 NEK11 P2RY10 PARVG PDCD1 PRF1 PRKCB PTPRC RASAL3 RCSD1 RGS1 RHOH
RP11-1094M14.8 RTKN2 SAMSN1 SASH3 SH2D1A SH3YL1 SIRPG SIT1 SLA SLAMF1 SLC44A3 SNX20 TAGAP TBC1D10C TBX21 THEMIS TIGIT TMEM273 TNFRSF4 TRAC TRAT1 TRBC1 TRBC2 TRGC1 TRGC2
UBASH3A USP54 WAS ZAP70 ZNF831
